Organism: Homo sapiens
Source: Enrichr library Rare Diseases GeneRIF ARCHS4 Predictions
Set type: genes associated with a disease
Resource: https://www.ncbi.nlm.nih.gov/gene/about-generif

Genes (200):
SRXN1, ACTN1, PHRF1, SENP3, SNX33, TRIM28, SSRP1, CAPNS1, KDM5C, SHB, PKM, MYO1E, SLC7A1, PRPF19, RAD23B, SERPINH1, APLP2, LARP1, PTPA, TMEM63B, PCNX3, CNOT1, SEC61A1, ISY1-RAB43, AP3D1,
GATAD2A, INTS1, SLC1A5, U2AF2, ANKRD52, ADAM9, IGF2R, GALNT2, SZRD1, ABCC1, CHMP4B, PLXNB2, ITGB5, KIRREL1, SMARCD2, PRRC2A, AHCY, HIRA, TAOK2, LONP1, GIPC1, TJP2, OGFR, DDX54, NPLOC4,
FLNB, TM9SF4, MGAT4B, MYH9, HMGXB3, DHX37, GTF3C1, CCAR2, ATP13A3, CLTC, FLNA, NCOR2, EIF3B, SND1, HDLBP, ERGIC1, DAG1, SDF4, GPR107, AKT1, SLC12A4, GRINA, JPT2, PVR, KPNB1,
APH1A, GNB2, ARHGEF11, GANAB, UPF1, LMNB2, CDC42EP1, MAPKAP1, LAMC1, MYO1C, NELFB, BLTP2, DVL3, TRIP10, TRAF7, HDGF, NOP9, SDC4, ICMT, CANT1, PES1, INCENP, SEC16A, NFE2L1, PIEZO1,
LASP1, BCL9L, MAPKAPK2, NDST1, TM9SF3, AKT1S1, CTNNA1, HNRNPUL1, CENPB, CERS2, SMG5, TPD52L2, DDB1, KHSRP, PLCB3, TRIM25, SEPTIN9, SCAF1, FAM120A, PTBP1, CD151, ABL1, LMNA, CNOT12, LRP5,
BAG6, SCRIB, VARS1, CALR, ADAM15, HNRNPL, SUPT6H, MOGS, LRRC59, LAMP1, RAB35, ETF1, VCP, PRPF8, GCN1, STRN4, EIF4G1, CDC42BPB, NACC1, KIFC1, WDR1, ATXN2L, B4GALT5, ZDHHC5, ERF,
PRKCSH, CYFIP1, EPHB4, LMNB1, IRAK1, HYOU1, YBX1, CNOT3, SART1, FUBP3, NOMO1, FLII, NIBAN2, MLEC, BCAR1, PDIA4, NECTIN2, ACTN4, POFUT1, RAB5C, FBXL19, IPO7, CHPF2, ZC3H7B, TKT,
INPPL1, YKT6, UBE3C, SLC4A2, CARM1, ACIN1, RRBP1, P4HB, SURF4, HUWE1, CRTAP, SLC39A7, CLUH, TRIP12, PIP5K1A, SHC1, MYOF, INF2, HCFC1, TFE3, UBE2Z, PSMD3, TNFRSF12A, SLC39A1, TPM4

Set: Fallopian tube cancer
